Goldenhar disease
Homo sapiens, Enrichr library Rare Diseases GeneRIF ARCHS4 Predictions

Set type: genes associated with a disease
Resource: https://www.ncbi.nlm.nih.gov/gene/about-generif

Genes (200):
AC006509.7, ACCSL, ACTL8, ACVR2B, ADGRA3, ADGRL1, ADGRL2, ALDH7A1, ANKRD13B, ARID3B, AURKA, AUTS2, BCL2L10, BCL9, BOD1, BTG4, BUB1B, C11orf40, CACHD1, CACNG7, CBX1, CBX2, CCNB3, CD47, CDC25A,
CDCA2, CDK7, CECR2, CENPV, CFAP58, CHAF1A, CHD7, CHEK1, CKS1B, CLSPN, CNNM2, CSNK1E, CSRP2, CTBP2, DBN1, DHFR, DLGAP5, DNMT1, DPPA3, DPPA4, DPPA5, DPYSL3, DPYSL4, EBLN1, EFS,
ENAH, ESCO2, FAM220A, FAM222B, FGFR1, FIGLA, FZD3, FZD7, GDF9, GEMIN5, GINS2, GLI2, GPC4, GREB1L, H1-1, H1-8, HDAC2, HIP1, HMGB3, HNRNPA0, HNRNPA1, HNRNPD, HOMER1, HOXD10, HSF2BP,
IGDCC3, IGF2BP1, IGF2BP2, IGF2BP3, IL17RD, ILF3, IPO5, IWS1, JARID2, KDM5B, KHDRBS1, KIF4A, KIF7, KLHL23, KNOP1, KPNA7, LIN28A, LIN28B, LOC102724560, LRRN1, MAD2L1, MAGEF1, MARCKSL1, MDK, MEOX2,
MEX3A, MID1, MIS18A, MKRN6P, MSANTD3-TMEFF1, MTA3, MYH10, NASP, NCAPH, NKAIN1, NLGN2, NLGN4X, NLRP11, NLRP13, NLRP4, NLRP9, NR2F1, NSD2, NT5DC2, NUCKS1, OOEP, OOSP2, PABPN1L, PAICS, PAIP1,
PARP1, PCNA, PHC1, PHF21B, PKDCC, PROSER1, PSIP1, PTPRS, PTTG1, QSER1, RBPMS2, RCOR2, REC114, RGMA, RND2, RP1-253B10.1, RP3-454G6.2, RP6-24A23.6, SALL2, SBK1, SEMA6A, SEPHS1, SEZ6, SFRP2, SIX4,
SKIDA1, SKP2, SLC16A1, SLC6A5, SLC7A3, SMARCA4, SMARCC1, SMC3, SMO, SNRPF, SOHLH2, SOX12, SOX2, SPDL1, SUPT20HL2, TCF7L1, TEAD2, TECTA, TET1, TICRR, TNRC6A, TPRXL, TRIM71, TRIM77, TUBB,
TUBB7P, TUBB8, TUBB8B, TUBB8P10, TUBB8P4, TUBB8P7, TUBB8P9, TUBBP5, UHRF1, USP44, VANGL2, VRTN, WEE2, ZAR1, ZAR1L, ZBTB39, ZFTA, ZIC2, ZIC5, ZMYM3, ZNF423, ZNF462, ZNF48, ZNF618, ZNF840P
